Organism: Homo sapiens
Source: miEAA, miRWalk Pathways mature

microRNAs (48):
hsa-let-7b-5p, hsa-miR-1-3p, hsa-miR-101-3p, hsa-miR-10a-5p, hsa-miR-122-5p, hsa-miR-124-3p, hsa-miR-128-3p, hsa-miR-130b-5p, hsa-miR-133a-3p, hsa-miR-142-3p, hsa-miR-146a-3p, hsa-miR-146b-5p, hsa-miR-155-5p, hsa-miR-16-5p, hsa-miR-17-5p, hsa-miR-181a-5p, hsa-miR-185-5p, hsa-miR-186-5p, hsa-miR-192-5p, hsa-miR-193b-3p, hsa-miR-194-5p, hsa-miR-19a-3p, hsa-miR-200c-3p, hsa-miR-20a-5p, hsa-miR-214-3p,
hsa-miR-215-5p, hsa-miR-221-3p, hsa-miR-25-3p, hsa-miR-26a-5p, hsa-miR-26b-5p, hsa-miR-30c-2-3p, hsa-miR-30c-5p, hsa-mir-31, hsa-miR-31-3p, hsa-miR-31-5p, hsa-miR-320a-3p, hsa-miR-320c, hsa-miR-331-3p, hsa-miR-335-5p, hsa-miR-375-3p, hsa-miR-377-3p, hsa-miR-423-5p, hsa-miR-425-5p, hsa-miR-484, hsa-miR-615-3p, hsa-miR-652-3p, hsa-miR-7-5p, hsa-miR-93-3p

microRNA set: P00007 Axon guidance mediated by semaphorins
